Organism: Pseudomonas aeruginosa PAO1
Source: Gene Ontology annotations
Aspect: biological process
Evidence codes: IBA biological aspect of ancestor; IDA direct assay; IEA electronic annotation

Genes annotated directly (6):
- amiE (acylamide amidohydrolase): involved in, IDA PMID:3108029
- amiR (aliphatic amidase regulator): involved in, IDA PMID:2495988
- cynT (carbonic anhydrase): involved in, IEA
- kdsA (2-dehydro-3-deoxyphosphooctonate aldolase): involved in, IDA PMID:10220877
- PA0102 (carbonic anhydrase): involved in, IEA
- PA4676 (carbonic anhydrase): involved in, IEA; IBA

GO term: carbon utilization
A series of processes that forms an integrated mechanism by which a cell or an organism detects the depletion of primary carbon sources and then activates genes to scavenge the last traces of the primary carbon source and to transport and metabolize alternative carbon sources such as carbon dioxide or carbonic acid. The utilization process begins when the cell or organism detects carbon levels, includes the activation of genes whose products detect, transport or metabolize carbon-containing substances, and ends when carbon is incorporated into the cell or organism's metabolism.
Identifier: GO:0015976
Synonyms: carbon utilization by utilization of organic compounds; heterotrophy
Parent terms: is a response to nutrient levels
